Escherichia coli UTI89: curated Gene Ontology annotations
Source: UniProt-GOA
Evidence codes: IDA direct assay; ISS sequence or structural similarity

cytoplasm (cellular component, GO:0005737)
- frmA (S-(hydroxymethyl)glutathione dehydrogenase): located in, ISS
- frmR (Transcriptional repressor FrmR): located in, ISS
- trmJ (tRNA (cytidine/uridine-2'-O-)-methyltransferase TrmJ): located in, ISS

periplasmic space (cellular component, GO:0042597)
- gsiB (Glutathione-binding protein GsiB): located in, ISS
- ugpB (sn-glycerol-3-phosphate-binding periplasmic protein UgpB): located in, ISS

plasma membrane (cellular component, GO:0005886)
- gsiA (Glutathione import ATP-binding protein GsiA): located in, ISS
- gsiC (Glutathione transport system permease protein GsiC): located in, ISS
- ttdT (L-tartrate/succinate antiporter): located in, ISS
- ugpA (sn-glycerol-3-phosphate transport system permease protein UgpA): located in, ISS
- ycjV (Maltose import ATP-binding protein YcjV): located in, ISS
- gsiD (Glutathione transport system permease protein GsiD): located in, ISS
- eamB (Cysteine/O-acetylserine efflux protein): located in, ISS
- ugpE (sn-glycerol-3-phosphate transport system permease protein UgpE): located in, ISS
- leuE (Leucine efflux protein): located in, ISS

rhamnose catabolic process (biological process, GO:0019301)
- rhaB (Rhamnulokinase): involved in, IDA PMID:17568582

ABC-type maltose transporter activity (molecular function, GO:0015423)
- ycjV: enables, ISS

ATP binding (molecular function, GO:0005524)
- rhaB: enables, IDA PMID:17568582

S-(hydroxymethyl)glutathione dehydrogenase (NAD+) activity (molecular function, GO:0106322)
- frmA: enables, ISS

S-(hydroxymethyl)glutathione dehydrogenase (NADP+) activity (molecular function, GO:0106321)
- frmA: enables, ISS

S-nitrosoglutathione reductase (NADH) activity (molecular function, GO:0080007)
- frmA: enables, ISS

alcohol dehydrogenase (NAD+) activity (molecular function, GO:0004022)
- frmA: enables, ISS

alpha,alpha-trehalose-phosphate synthase (UDP-forming) activity (molecular function, GO:0003825)
- otsA (Trehalose-6-phosphate synthase): enables, ISS

diguanylate cyclase activity (molecular function, GO:0052621)
- dgcQ (Probable diguanylate cyclase DgcQ): enables, ISS

magnesium ion binding (molecular function, GO:0000287)
- cof (HMP-PP phosphatase): enables, ISS

phosphatase activity (molecular function, GO:0016791)
- cof: enables, ISS

protoporphyrin ferrochelatase activity (molecular function, GO:0004325)
- efeB (Deferrochelatase): enables, ISS

rhamnulokinase activity (molecular function, GO:0008993)
- rhaB: enables, IDA PMID:17568582

tRNA (cytidine(32)-2'-O-ribose)-methyltransferase activity (molecular function, GO:0106339)
- trmJ: enables, ISS

tRNA (cytidine(32)/uridine(32)-2'-O-ribose)-methyltransferase activity (molecular function, GO:0160206)
- trmJ: enables, ISS
